# positive regulation of ERAD pathway

Organism: Mus musculus
Source: Gene Ontology annotations
Aspect: biological process
Evidence codes: IBA biological aspect of ancestor; IDA direct assay; IEA electronic annotation; ISO sequence orthology; ISS sequence or structural similarity

Any process that activates or increases the frequency, rate or extent of ERAD pathway.

Genes annotated directly (7):
- Rnft2 (ring finger protein, transmembrane 2): involved in, IEA
- Cav1 (caveolin 1, caveolae protein): involved in, IEA; ISO
- Atxn3 (ataxin 3): involved in, IBA; IEA; ISO
- Rnft1 (ring finger protein, transmembrane 1): involved in, IEA; ISS; IBA; ISO
- Tmem259 (transmembrane protein 259): involved in, IDA PMID:25977983; IBA
- Sgta (small glutamine-rich tetratricopeptide repeat (TPR)-containing, alpha): involved in, IEA; ISO
- Bag6 (BCL2-associated athanogene 6): involved in, IEA; ISO

Genes annotated directly: involved in, ISO (4):
- Tmem67 (transmembrane protein 67)
- Sik2 (salt inducible kinase 2)
- Usp13 (ubiquitin specific peptidase 13 (isopeptidase T-3))
- Bcap31 (B cell receptor associated protein 31)

Genes annotated directly: involved in, ISS; IEA; ISO (6):
- Herpud1 (homocysteine-inducible, endoplasmic reticulum stress-inducible, ubiquitin-like domain member 1)
- Rnf185 (ring finger protein 185)
- Stub1 (STIP1 homology and U-Box containing protein 1)
- Tmx1 (thioredoxin-related transmembrane protein 1)
- Ubqln1 (ubiquilin 1)
- Ubqln2 (ubiquilin 2)

Identifier: GO:1904294
Synonyms: positive regulation of endoplasmic reticulum-associated degradation; up regulation of endoplasmic reticulum-associated degradation; up regulation of ERAD pathway; up-regulation of endoplasmic reticulum-associated degradation; up-regulation of ERAD pathway; upregulation of endoplasmic reticulum-associated degradation
Parent terms: is a positive regulation of proteasomal protein catabolic process; is a regulation of ERAD pathway; is a positive regulation of response to endoplasmic reticulum stress
Regulates: positively regulates ERAD pathway
